Gene list: NOD-like receptor signaling pathway
Species: Danio rerio
Database: FishEnrichr library KEGG 2019
Set type: genes taking part in a curated pathway

Genes (148):
nod2, crfb2, tbk1, ctsbb, rhoac, jak1, pstpip1b, brcc3, chuk, ripk2, mapk11, tlr4ba, mapk10, ctsba, nfkb1, ifnphi3, tank, gbp1, rhoab, nod1, xiap, traf2a, ticam1, il1b, mapk3,
irf7, shrprbck1r, cybb, irak4, mapk1, zgc:56235, trip6, map3k7, nampt1, irf9, birc2, ikbke, mfn1b, cxcl8b.3, itpr3, tlr4bb, mapk12b, caspa, irf3, antxr1c, mfn2, pstpip1a, il6, il10rb, gabarapl2,
plcb2, pycard, itpr1b, ikbkb, hsp90ab1, atg5, mapk8a, p2rx7, mapk13, traf3, ripk3, si:dkey-32e23.4, vdac3, rbck1, atg16l1, traf5, fadd, gabarapb, antxr1a, trpm7, mapk12a, tyk2, nlrx1, vdac1, casr,
nfkbiaa, nfkbiab, zgc:153713, txna, casp10, panx1b, ccl39.6, nlrp1, cyba, nampt2, plcb4, rhoaa, tab2, mcu, traf2b, sharpin, stat1a, tab1, myd88, txnb, cxcl8a, prkcdb, zgc:171775, dhx33, itpr2,
panx1a, plcb3, tnfa, prkcda, antxr2a, stat1b, olfcb1, ifnphi1, ikbkg, bcl2b, txn2, txnipa, card9, sting1, gbp4, tab3, jun, dnm1l, ripk1l, mapk9, mapk8b, itpr1a, hsp90aa1.1, gabarapa, sugt1,
si:ch211-196h16.5, tnfaip3, si:dkey-181m9.8, tlr4al, tp53bp1, traf6, bcl2l1, mapk14b, trpm2, erbin, gbp2, atg12, hsp90aa1.2, gprc6a, vdac2, casp8, bcl2a, mavs, unm_sa911, nek7, mapk14a, rhocb, rela
